Organism: Aspergillus nidulans FGSC A4
Source: Gene Ontology annotations
Aspect: molecular function
Evidence codes: IBA biological aspect of ancestor; IEA electronic annotation

Genes annotated directly (1):
- mde1: enables, IBA; IEA

GO term: methylthioribulose 1-phosphate dehydratase activity
Catalysis of the reaction: S-methyl-5-thio-D-ribulose 1-phosphate = 5-(methylthio)-2,3-dioxopentyl phosphate + H2O.
Identifier: GO:0046570
Synonyms: 5-methylthioribulose-1-phosphate 4-dehydratase activity; methylthioribulose-1-phosphate dehydratase activity; S-methyl-5-thio-D-ribulose-1-phosphate hydro-lyase activity; S-methyl-5-thio-D-ribulose-1-phosphate hydro-lyase[5-(methylthio)-2,3-dioxopentyl-phosphate-forming]
Parent terms: is a hydro-lyase activity
